# Distal Renal Tubular Acidosis 2 with Progressive Nerve Deafness

Organism: Rattus norvegicus
Source: Rat Genome Database disease ontology annotations
Evidence codes: ISO sequence orthology

Genes annotated directly (1):
- Atp6v1b1 (ATPase H+ transporting V1 subunit B1): ISO from CTD; ISO from OMIM; ISO from ClinVar PMID:12414817

Identifier: DOID:9000683
Synonyms: ATP6V1B1-related condition; ATP6V1B1-RELATED DISORDERS; distal renal tubular acidosis with progressive deafness; distal renal tubular acidosis with progressive nerve deafness; distal renal tubular acidosis with progressive sensorineural hearing loss; DRTA2
Parent terms: is a sensorineural hearing loss; is a Distal Renal Tubular Acidosis
